# PD216974

Organism: Homo sapiens
Source: Probes & Drugs

Targets (7):
- ALDH1A1 (aldehyde dehydrogenase 1 family member A1): biochemical pActivity 6.05
- LEF: biochemical pActivity 4.8
- TGR: biochemical pActivity 5.95
- HPGD (15-hydroxyprostaglandin dehydrogenase): biochemical pActivity 5.0
- RORC (RAR related orphan receptor C): biochemical pActivity 4.78
- HSD17B10 (hydroxysteroid 17-beta dehydrogenase 10): biochemical pActivity 6.05
- ALOX15 (arachidonate 15-lipoxygenase): biochemical pActivity 5.4
